Organism: Drosophila melanogaster
Source: Alliance of Genome Resources curated wild-type expression

Genes expressed here (6):
- AdoR (Adenosine receptor): (third instar larval stage, RNA in situ) PMID:17368195
- ftz-f1 (ftz transcription factor 1): (prepupal stage, immunohistochemistry) PMID:25252945; (second instar larval stage, immunohistochemistry) PMID:25252945; 1 more
- EcR (Ecdysone receptor): (second instar larval stage, immunohistochemistry) PMID:25252945; (third instar larval stage, immunohistochemistry) PMID:25252945; 2 more
- Eip75B (Ecdysone-induced protein 75B): (third instar larval stage, immunohistochemistry) PMID:25252945; (second instar larval stage, immunohistochemistry) PMID:25252945
- Hr3 (Hormone receptor 3): (third instar larval stage, immunohistochemistry) PMID:25252945; (second instar larval stage, immunohistochemistry) PMID:25252945; 1 more
- Cyp4g1 (Cytochrome P450 4g1): (third instar larval stage, RNA in situ)

Further genes annotated to more specific terms (131):
- usp (ultraspiracle)
- Prx2 (Peroxiredoxin 2)
- Fas2 (Fasciclin 2)
- Ldh (Lactate dehydrogenase)
- kn (knot)
- Atet (ABC transporter expressed in trachea)
- Drat (Death resistor Adh domain containing target)
- SREBP (Sterol regulatory element binding protein)
- CG9876 (uncharacterized protein)
- dare (defective in the avoidance of repellents)
- Sdc (Syndecan)
- wdb (widerborst)
- svr (silver)
- gce (germ cell-expressed bHLH-PAS)
- ttk (tramtrack)
- Fmo-2 (Flavin-containing monooxygenase 2)
- CG6118 (uncharacterized protein)
- tim (timeless)
- Zip89B (Zinc/iron regulated transporter-related protein 89B)
- Sirup (Starvation-upregulated protein)
- amn (amnesiac)
- Vha100-4 (Vacuolar H[+] ATPase 100kD subunit 4)
- bond (james bond)
- ex (expanded)
- Lk (Leucokinin)
- Pka-C1 (Protein kinase, cAMP-dependent, catalytic subunit 1)
- Met (Methoprene-tolerant)
- CG11723 (uncharacterized protein)
- eEF1alpha1 (eukaryotic translation elongation factor 1 alpha 1)
- apt (apontic)
- Tep2 (Thioester-containing protein 2)
- Chc (Clathrin heavy chain)
- Hs6st (Heparan sulfate 6-O-sulfotransferase)
- sc (scute)
- dimm (dimmed)
- Agpat3 (1-Acylglycerol-3-phosphate O-acyltransferase 3)
- Ance (Angiotensin converting enzyme)
- Cyp6g2 (Cytochrome P450 6g2)
- Crz (Corazonin)
- Nos (Nitric oxide synthase)
- Rbp6 (RNA-binding protein 6)
- foxo (forkhead box, sub-group O)
- Msr-110 (Msr-110)
- Hr51 (Hormone receptor 51)
- CG8888 (uncharacterized protein)
- CG18473 (uncharacterized protein)
- ouib (ouija board)
- Proc (Proctolin)
- sNPF (short neuropeptide F precursor)
- CG31676 (uncharacterized protein)
- CG12814 (uncharacterized protein)
- pnt (pointed)
- Treh (Trehalase)
- Hsp60C (Heat shock protein 60C)
- Ddc (Dopa decarboxylase)
- Gagr (Gag-related)
- SCaMC (Short Calcium-binding Mitochondrial Carrier)
- Cyp18a1 (Cytochrome P450 18a1)
- Irk1 (Inwardly rectifying potassium channel 1)
- Snmp1 (Sensory neuron membrane protein 1)
- Start1 (Start1)
- Reg-5 (Rhythmically expressed gene 5)
- Plc21C (Phospholipase C at 21C)
- CG10527 (uncharacterized protein)
- amon (amontillado)
- mld (molting defective)
- retn (retained)
- Ilp5 (Insulin-like peptide 5)
- spok (spookier)
- spen (split ends)
- tor (torso)
- pes (peste)
- phtm (phantom)
- br (broad)
- salm (spalt major)
- svp (seven up)
- tsl (torso-like)
- woc (without children)
- MSBP (membrane steroid binding protein)
- CG5532 (uncharacterized protein)
- ImpE2 (Ecdysone-inducible gene E2)
- crq (croquemort)
- Pkg21D (Protein kinase, cGMP-dependent at 21D)
- Phm (Peptidylglycine-alpha-hydroxylating monooxygenase)
- milt (milton)
- jhamt (juvenile hormone acid methyltransferase)
- Ac76E (Adenylyl cyclase 76E)
- Cyt-b5 (Cytochrome b5)
- HLH54F (HLH54F)
- sad (shadow)
- fus (fusilli)
- Myc (Myc)
- CG9184 (uncharacterized protein)
- Bacc (Bacchus)
- CG11437 (uncharacterized protein)
- gl (glass)
- Ipp (Inositol polyphosphate 1-phosphatase)
- Kr-h1 (Kruppel homolog 1)
- CG31145 (uncharacterized protein)
- sro (shroud)
- kni (knirps)
- Lsd-1 (Lipid storage droplet-1)
- Pbgs (Porphobilinogen synthase)
- vkg (viking)
- PICK1 (Protein interacting with C kinase 1)
- jdp (jdp)
- Dref (DNA replication-related element factor)
- Hr4 (Hormone receptor 4)
- Gprk2 (G protein-coupled receptor kinase 2)
- Cpr11A (Cuticular protein 11A)
- Dyrk2 (Dual-specificity tyrosine phosphorylation-regulated kinase 2)
- dib (disembodied)
- Sap130 (Sin3A-associated protein 130)
- rdog (red dog mine)
- cer (crammer)
- Akh (Adipokinetic hormone)
- lncRNA:Hsromega (Heat shock RNA omega)
- Sumo (Small ubiquitin like modifier)
- nvd (neverland)
- tok (tolkin)
- vvl (ventral veins lacking)
- Ldsdh1 (Lipid droplet subset dehydrogenase 1)
- GrlHz (Gustatory receptor-like Holozoa)
- Sur (Sulfonylurea receptor)
- trp (transient receptor potential)
- Cyp6t3 (Cytochrome P450 6t3)
- GstE14 (Glutathione S transferase E14)
- Cam (Calmodulin)
- CG13186 (uncharacterized protein)
- eIF4EHP (eukaryotic translation initiation factor 4E homologous protein)
- AstA-R2 (Allatostatin A receptor 2)

Structure: larval ring gland
A closely associated cluster of three neuroendocrine glands of the late embryo or larva, located anterior to the brain and dorsal to the esophagus (de Velasco et al., 2004). It consists of the corpus cardiacum posteroventrally (closest to the brain), the prothoracic gland laterally (forming most of the ring gland) and the corpus allatum anterodorsally (furthest from the brain) (de Velasco et al., 2004). It is innervated by neurons of the nerve of the corpus cardiacum and the aorta passes through it (de Velasco et al., 2004).
Identifier: FBbt:00049277
Parent terms: is a ring gland; part of larval endocrine system
Child terms with annotated genes: prothoracic gland (73); larval retrocerebral complex (71)
